Organism: Saccharomyces cerevisiae
Source: YeastEnrichr library PPI Hubs BioGRID 2018
Set type: interaction partners of the named gene

Genes (84):
HYP2 ERG20 DHH1 TPS1 SBP1 UBA1 ARA1 UBC9 SPP381 PMI40 SNU114 CWC21 SSB2 SCP160 ERG10 PTK2 CDC10 SSZ1 LSM6 PRP2 PGM2 LSM2 ALA1 ILS1 IMD3
PAB1 SMB1 HOM2 CYS3 NGK1 MDH3 LSM4 ADO1 SMX2 ADE6 THR4 DED81 CLU1 YDL124W ISW1 GCN2 LSM3 LSM8 YCK1 PRP31 LSM7 SMD3 GPH1 SAC6 LEA1
SMX3 CBC2 ADE3 PFK2 SNU66 GRS1 BAT1 DPS1 YCK2 BRR2 ACS2 MDH1 PRP4 CCR4 PUF3 MUD1 YRA1 DIB1 SOD1 GCY1 PRP8 PRP19 LSM5 LSP1 APE2
SMD1 FUS3 KRS1 HSL7 PRP3 SME1 ADE17 TRR1 OLA1

Set: PRP6
